Organism: Mus musculus
Source: Enrichr library MGI Mammalian Phenotype Level 4 2024
Set type: genes associated with a phenotype
Resource: http://www.informatics.jax.org/

Genes (11):
Tent5c, H13, Drc1, Atg16l1, Foxm1, Cpt2, Col4a2, Pkd2, Sh3pxd2a, Zmynd11, Nprl3

Gene list: Abnormal Hepatic Vein Morphology MP:0010439
